GO term: COPII vesicle coat assembly
Species: Sus scrofa
Database: Gene Ontology annotations
Description: The addition of COPII proteins and adaptor proteins to ER membranes during the formation of transport vesicles, forming a vesicle coat.
Identifier: GO:0048208
Synonyms: COPII coating of ER-derived vesicle; COPII vesicle coat formation; COPII vesicle coating
Parent terms: is a vesicle coat assembly; is a protein-containing complex assembly; part of COPII-coated vesicle budding
Aspect: biological process
Evidence codes: IBA biological aspect of ancestor; IEA electronic annotation; ISS sequence or structural similarity

Genes annotated directly (3):
- KLHL12 (kelch like family member 12): involved in, IBA; IEA
- SAR1A (secretion associated Ras related GTPase 1A): involved in, ISS; IEA
- SAR1B (secretion associated Ras related GTPase 1B): involved in, ISS; IEA

Genes annotated directly: involved in, IEA (7):
- MAPK15 (mitogen-activated protein kinase 15)
- MIA3 (MIA SH3 domain ER export factor 3)
- CUL3 (cullin 3)
- TFG (trafficking from ER to golgi regulator)
- SEC16A (SEC16 homolog A, endoplasmic reticulum export factor)
- PREB (prolactin regulatory element binding)
- LRRK2 (leucine rich repeat kinase 2)
